Organism: Homo sapiens
Source: Probes & Drugs

Targets (50):
- ACOX3 (acyl-CoA oxidase 3, pristanoyl): biochemical pActivity 7.58
- AURKA (aurora kinase A): inhibitor; biochemical pActivity 8.05
- AURKB (aurora kinase B): inhibitor; biochemical pActivity 7.51
- AURKC (aurora kinase C): inhibitor; biochemical pActivity 8.52
- AXL (AXL receptor tyrosine kinase): biochemical pActivity 7.08
- BRSK1 (BR serine/threonine kinase 1): biochemical pActivity 5.7
- CAMK2B (calcium/calmodulin dependent protein kinase II beta): biochemical pActivity 5.9
- CAMK2D (calcium/calmodulin dependent protein kinase II delta): biochemical pActivity 5.7
- CAMK2G (calcium/calmodulin dependent protein kinase II gamma): biochemical pActivity 5.7
- CDK1 (cyclin dependent kinase 1): biochemical pActivity 5.2
- CDK19 (cyclin dependent kinase 19): biochemical pActivity 5.4
- CDK8 (cyclin dependent kinase 8): biochemical pActivity 8.8
- CHEK2 (checkpoint kinase 2): biochemical pActivity 6.9
- CLK4 (CDC like kinase 4): biochemical pActivity 6.2
- CSF1R (colony stimulating factor 1 receptor): biochemical pActivity 7.82
- CSNK1G2 (casein kinase 1 gamma 2): biochemical pActivity 5.2
- DDR1 (discoidin domain receptor tyrosine kinase 1): biochemical pActivity 6.85
- DDR2 (discoidin domain receptor tyrosine kinase 2): biochemical pActivity 6.73
- DYRK3 (dual specificity tyrosine phosphorylation regulated kinase 3): biochemical pActivity 5.9
- EPHA2 (EPH receptor A2): biochemical pActivity 6.4
- FLT4 (fms related receptor tyrosine kinase 4): biochemical pActivity 7.85
- FRK (fyn related Src family tyrosine kinase): biochemical pActivity 6.8
- HIPK4 (homeodomain interacting protein kinase 4): biochemical pActivity 8.2
- IRAK1 (interleukin 1 receptor associated kinase 1): biochemical pActivity 6.1
- IRAK4 (interleukin 1 receptor associated kinase 4): biochemical pActivity 6.6
- KDR (kinase insert domain receptor): biochemical pActivity 6.7
- KIT (KIT proto-oncogene, receptor tyrosine kinase): biochemical pActivity 6.5
- MAP3K20 (mitogen-activated protein kinase kinase kinase 20): biochemical pActivity 5.9
- MAPK13 (mitogen-activated protein kinase 13): biochemical pActivity 6.1
- MELK (maternal embryonic leucine zipper kinase): biochemical pActivity 6.4
- MET (MET proto-oncogene, receptor tyrosine kinase): biochemical pActivity 6.3
- MINK1 (misshapen like kinase 1): biochemical pActivity 5.6
- MKNK2 (MAPK interacting serine/threonine kinase 2): biochemical pActivity 7.3
- NEK4 (NIMA related kinase 4): biochemical pActivity 6.6
- NTRK1 (neurotrophic receptor tyrosine kinase 1): biochemical pActivity 7.92
- NTRK2 (neurotrophic receptor tyrosine kinase 2): biochemical pActivity 8.05
- NTRK3 (neurotrophic receptor tyrosine kinase 3): biochemical pActivity 8.3
- PDGFRB (platelet derived growth factor receptor beta): biochemical pActivity 6.6
- PLK4 (polo like kinase 4): biochemical pActivity 7.3
- PRKCD (protein kinase C delta): biochemical pActivity 5.1
- PRKD2 (protein kinase D2): biochemical pActivity 5.1
- PTK2 (protein tyrosine kinase 2): biochemical pActivity 6.3
- RAF1 (Raf-1 proto-oncogene, serine/threonine kinase): biochemical pActivity 7.0
- RET (ret proto-oncogene): biochemical pActivity 5.9
- ROCK2 (Rho associated coiled-coil containing protein kinase 2): biochemical pActivity 6.2
- ROS1 (ROS proto-oncogene 1, receptor tyrosine kinase): biochemical pActivity 5.8
- RPS6KB1 (ribosomal protein S6 kinase B1): biochemical pActivity 6.8
- SLK (STE20 like kinase): biochemical pActivity 6.5
- SRPK1 (SRSF protein kinase 1): biochemical pActivity 5.5
- TYRO3 (TYRO3 protein tyrosine kinase): biochemical pActivity 6.4

Compound: SNS-314
